Organism: Homo sapiens
Source: Enrichr library BioPlex 2017
Set type: proteins that physically interact with the named protein or belong to its complex
Resource: http://bioplex.hms.harvard.edu/

Genes (10):
- AARS2 (alanyl-tRNA synthetase 2, mitochondrial)
- MCAT (malonyl-CoA-acyl carrier protein transacylase)
- NAGK (N-acetylglucosamine kinase)
- NGRN (neugrin, neurite outgrowth associated)
- NIF3L1 (NGG1 interacting factor 3 like 1)
- PAIP2B (poly(A) binding protein interacting protein 2B)
- PRMT5 (protein arginine methyltransferase 5)
- SUPV3L1 (Suv3 like RNA helicase)
- THUMPD3 (THUMP domain 3 tRNA guanosine methyltransferase)
- YARS2 (tyrosyl-tRNA synthetase 2)

Gene set: RBM3
